Gene-disease associations from all sources, text mining included, DisGeNET
Organism: Homo sapiens

Recurrent Serratia marcescens infections: CYBA, CYBB, NCF2, NCF1
Recurrent Thyroid Carcinoma: TG
Recurrent abdominal pain: LPL, LRPAP1, ASPG, NPSR1
Recurrent bacterial meningitis: IL2RG, CSF2, LAMC2
Recurrent bacterial pneumonia: STAT3
Recurrent bronchiolitis: EGFR
Recurrent cerebral hemorrhage: APP
Recurrent cerebral infarction: SERPINC1
Recurrent cystitis: PEPD, TLR1, TLR4, TLR5
Recurrent deep vein thrombosis: SERPIND1, PLAT
Recurrent encephalopathy: CPT1A, NUP214
Recurrent enteroviral infections: BTK, SP110, IGHM, RAG1, RAG2
Recurrent gastroenteritis: CD3E, CD3G, SP110, FOXP3, DCLRE1C
Recurrent gram-negative bacterial infections: ITGB2
Recurrent hand flapping: AFF2, HERC2, HECW2, ASXL3
Recurrent herpes simplex: AIRE, MBL2
Recurrent herpes simplex infection of eye: RPS23, FBXW7
Recurrent herpes simplex labialis: TLR3
Recurrent infections due to aspiration: ELP1
Recurrent infections in infancy and early childhood: TAZ, COG7
Recurrent infections of the middle ear: EYA4
Recurrent loss of toenails and fingernails: LAMA3
Recurrent lung cancer: EGFR, EGF, TP53, WEE1, SMUG1
Recurrent mandibular subluxations: ADAMTS2
Recurrent meningococcal disease: CFB, C6, C7, CFI, MBL2
Recurrent mouth ulcers: IL1B, IL6, IL10, TNF
Recurrent mycobacterium avium complex infections: GATA2, IKBKG
Recurrent optic neuritis: MOG, AQP4, MS4A1, KRT20
Recurrent peritonitis: IL4, CCL18
Recurrent proliferative glomerulonephritis: MS4A1, KRT20
Recurrent protozoan infections: CIITA, RFX5, RFXAP, RFXANK
Recurrent pulmonary embolism: LPA, PROS1
Recurrent pyelonephritis: SHANK3, CXCL8, CXCR1, IRF7, PAX2
Recurrent shingles: UNC119
Recurrent singultus: AMT, GCSH, GLDC
Recurrent squamous cell carcinoma: BCL2, TP53
Recurrent staphylococcal infections: ITGB2, IRAK4
Recurrent streptococcus pneumoniae infections: CFI, IKBKG, IRAK4, TIRAP
Recurrent subcortical infarcts: NOTCH3, HTRA1
Recurrent systemic pyogenic infections: LYST
